Organism: Homo sapiens
Source: Harmonizome dataset GO Biological Process Annotations 2025
Set type: biological process
Association: gene-biological process associations from curated gene annotations
Measurement: association by literature curation

Genes (22):
ATXN3, MAGI1, OTUB1, OTUB2, OTUD3, OTUD4, OTUD5, OTUD7B, TNFAIP3, USP14, USP17L2, USP20, USP25, USP27X, USP29, USP33, USP34, USP37, USP5, USP8, VCPIP1, YOD1

Set: protein K48-linked deubiquitination
A protein deubiquitination process in which a K48-linked ubiquitin chain, i.e. a polymer of ubiquitin formed by linkages between lysine residues at position 48 of the ubiquitin monomers, is removed from a protein. (Gene Ontology, GO_0071108)
Link: http://amigo.geneontology.org/amigo/term/GO:0071108
